Organism: Drosophila melanogaster
Source: Alliance of Genome Resources disease annotations
Evidence codes: IEA electronic annotation

Associated genes (1):
- MCPH1 (Microcephalin): implicated via orthology, IEA based on MCPH1 (Hsa)

Disease: primary autosomal recessive microcephaly 1
A primary autosomal recessive microcephaly that has material basis in homozygous or compound heterozygous mutation in the MCPH1 gene on chromosome 8p23.
Identifier: DOID:0070285
Synonyms: MCPH1; PCC syndrome; premature chromosome condensation syndrome; premature chromosome condensation with microcephaly and mental retardation
Parent terms: is a autosomal recessive primary microcephaly
